Notch receptor processing, ligand-dependent
Xenopus laevis, Gene Ontology annotations

The proteolytic cleavages to the Notch protein that occur as a result of ligand binding. Ligand binding at the cell surface exposes an otherwise inaccessible cleavage site in the extracellular portion of Notch, which when cleaved releases a membrane-tethered form of the Notch intracellular domain. Subsequent cleavage within the transmembrane domain then leads to the release of the soluble Notch intracellular domain (NICD).

Identifier: GO:0035333
Parent terms: is a membrane protein intracellular domain proteolysis; part of Notch signaling pathway; part of Notch receptor processing
Aspect: biological process
Evidence codes: ISS sequence or structural similarity

Genes annotated directly (1):
- psen2.S (presenilin 2 S homeolog): acts upstream of or within, ISS
